PCDH7
Homo sapiens, Enrichr library BioPlex 2017

Set type: proteins that physically interact with the named protein or belong to its complex
Resource: http://bioplex.hms.harvard.edu/

Genes (15):
- PCDH12 (protocadherin 12)
- CDC50B (cell division cycle 50 P4-ATPase accessory subunit B)
- PCDHGB1 (protocadherin gamma subfamily B, 1)
- PCDH20 (protocadherin 20)
- FCGR1A (Fc gamma receptor Ia)
- NXPH2 (neurexophilin 2)
- DKKL1 (dickkopf like acrosomal protein 1)
- CMSS1 (cms1 ribosomal small subunit homolog)
- HUS1B (HUS1 checkpoint clamp component B)
- FCGRT (Fc gamma receptor and transporter)
- KLK5 (kallikrein related peptidase 5)
- FLRT1 (fibronectin leucine rich transmembrane protein 1)
- SIRT6 (sirtuin 6)
- RRM2 (ribonucleotide reductase regulatory subunit M2)
- XAGE1A (X antigen family member 1A)
